Organism: Homo sapiens
Source: Gene Ontology annotations
Aspect: biological process
Evidence codes: ISS sequence or structural similarity

Genes annotated directly (1):
- ESRP1 (epithelial splicing regulatory protein 1): involved in, ISS

GO term: regulation of inner ear auditory receptor cell fate specification
Any process that mediates the specification of a cell into an auditory hair cell.
Identifier: GO:0042669
Synonyms: regulation of auditory hair cell fate specification
Parent terms: is a regulation of cell fate specification; is a regulation of inner ear auditory receptor cell differentiation
Regulates: regulates auditory receptor cell fate specification
